# NONHSAG030213

Organism: Homo sapiens
Source: miEAA, NPInter mature

microRNAs (6):
hsa-miR-216a-3p, hsa-miR-487a-3p, hsa-miR-154-3p, hsa-miR-144-3p, hsa-miR-3681-3p, hsa-miR-184
